PMC7327087-Data Sheet 1.DOCX-2-NFIC NFIC
Homo sapiens, Enrichr library Rummagene transcription factors

Study: PMC7327087
Set type: gene sets mined from supplementary tables of open-access papers
Resource: https://rummagene.com/

Genes (49):
PIAS4, PAQR8, COX8A, CHCHD2P9, RPL7L1, TIPARP, SECTM1, ELAVL1, TPM2, ELAVL3, PLIN3, KCTD20, PTTG3P, BTBD9, ACTA2, KRT18, IFITM1, CEACAM4, SHFL, SNRPB, RAB23, DDTL, SNED1, H2BC13, CNN1,
PGM3, NUAK1, HTR2B, FAM43A, SDC4, CHCHD2, SLIRP, KIF20A, PRC1, FKBP5, ZNF426, PTTG2, DAP3, AURKA, PTGS1, DDT, PTTG1, HSPB7, IFITM2, CEACAM3, ACAN, IFITM3, TAGLN, HAPLN3
